Organism: Mus musculus
Source: miEAA, miRPathDB GO Biological process mature

microRNAs (2):
mmu-miR-186-5p mmu-miR-142a-5p

microRNA set: cell death in response to hydrogen peroxide
